Organism: Homo sapiens
Source: Harmonizome dataset DISEASES Experimental Gene-Disease Association Evidence Scores 2025
Set type: disease
Association: gene-disease associations by integrating evidence from experimental studies
Measurement: genetic association by data aggregation from genome-wide association and other genetic association studies

Genes (4):
LMX1A ANKRD30A MED30 SLC30A8

Gene set: Poliomyelitis
A viral infectious disease that results_in destruction located_in motor neurons, has_material_basis_in Human poliovirus 1, has_material_basis_in Human poliovirus 2, or has_material_basis_in Human poliovirus 3, which are transmitted_by ingestion of food or water contaminated with feces, or transmitted_by direct contact with the oral secretions. The infection has_symptom fever, has_symptom sore throat, has_symptom headache, has_symptom vomiting, has_symptom fatigue, has_symptom neck stiffness, has_symptom muscle spasms, and has_symptom acute flaccid paralysis. (Human Disease Ontology, DOID_4953)
